Organism: Homo sapiens
Source: ChEA3 tissue library, muscle
Content: genes co-expressed with the factor in samples of this tissue

Co-expressed genes (300):
NKX2-5, IRX1, IRX4, DOK4, WFIKKN1, IRX5, C1QTNF4, ARTN, HOXB1, TRPC3, IRX2, RTN4RL1, MAGEF1, VSTM2L, GATA5, NKX2-6, FAM222A, GJA3, SNRPN, TAFA4, FAM201B, RADIL, KLHL14, OBSL1, HOXB2,
ZSCAN1, UNCX, NPY5R, WNT2, FOXH1, BMP2, SCRN2, CPS1, MCRIP2P1, PPP2R1A, EPHA8, GGT3P, NT5C, BRINP2, CREM, RP11-578F21.10, TSTD1, ABTB2, FBN2, SLC30A3, GAS2L1P1, TLE6, TM7SF2, NUDT16L1, PDXP,
PTH1R, ATP1A1, ANKRD63, SAMD1, VCAM1, SC5D, REEP6, SPSB4, ISOC1, EPHB3, EXTL3, TSPAN15, FGF18, CRACR2B, GAL3ST3, RHOT2, MRPL28, ADRA2B, AKAP8L, HK1, KMT5C, DIPK1B, SLC33A2, ADCK5, PPP1R26,
LSM4, GP1BB, USP5, CDK16, BRAT1, GGT2P, CITED4, CRIP2, SMAD6, CTNNBIP1, MMP15, TNNT2, ADGRB2, PDK1, TPRN, LIX1, SHROOM2, PGAM1, TSEN54, H1-10, DOC2GP, TPI1, BEX4, MYH6, LRRN4,
PPP6R1, NAA40, NEURL2, NR2F6, EID2, EZR, CRELD1, ZNF764, FOXO6, RXRG, KCNJ5, WDR18, PTH2, SREBF2, GAPDH, PPP1R14B, CLCNKA, RALY, VN1R48P, TRIM55, ID4, SORCS1, AMH, ANXA6, LPCAT4,
SAMD10, COQ8B, AC008132.14, GATA4, ZNF48, ATP5F1B, ZNF775, CIAPIN1, TRMU, PIN1, NOG, PEMT, PUF60, BMP7, DOK7, PRDM16, ID3, SLX9, AAMP, TMEM129, TBX10, MYCN, MLF2, SARS2, APBB1,
SLC25A39, TMEM259, BAMBI, SIX2, RTKN, ZNF219, AMHR2, HMGN3, PAGR1, ADGRG7, POLD2, HCN4, TBKBP1, CDC34, ARHGAP39, PAQR6, ZNRF2P1, MACROH2A2, PIGQ, PLPPR3, GGT7, SEMA6B, ZNF428, BAK1, CACFD1,
GPC2, ANTKMT, CLCNKB, DPP3P2, GRHPR, KLHDC9, ZNF444, LYPLA2, RBM38, WDR86, SORCS3, HACD1, MSX2, CFAP20, MIR1915HG, PPP5C, PTOV1, OXLD1, ROGDI, PNMA3, POMGNT1, FAM131C, FLOT1, TGIF2, IL25,
MIF, TIMM22, ZSCAN18, GTF3C5, BLOC1S4, ZFYVE27, NKIRAS2, ERBB2, IGKV2OR2-8, DNAAF2, NCBP2AS2, WNT5B, CRLS1, RP11-561C5.4, DMWD, HID1, SARDH, GAS2L1P2, RP11-262H14.5, TMEM223, CLDN6, CENPVL3, ATAD3A, KDM4B, PFKP,
ODAM, SUGP2, CASKIN1, CYTH2, RBM42, GCAT, CBX4, TMEM235, FARSA, CASP9, SNRNP70, PRDX2, TEDC2, SHD, MAPK4, KNDC1, BEX3, OTUB1, NRTN, LYPD6, COL22A1, SGTA, PKP2, RP11-1348G14.6, PTDSS2,
BCKDK, TMEM163, DBH, NELFE, WNT11, MCRS1, EGFEM1P, PKM, ADORA1, CDIP1, CORO7, JUP, DHRS13, USP11, LRFN1, LSR, NUP93, CFC1, DUSP5, PCYT1B, SMARCA4, ZNF513, BIK, NCKIPSD, FAM219B,
RNF5, SMARCD3, PPP1R13B, AMT, TRAPPC6A, TIMM13, THA1P, MRPS26, TUBB4B, RP11-217O12.1, DERL3, CYFIP2, FBXO46, TUSC1, STMN1, HAPLN2, SCAND1, PROSER2, PLEKHA6, WDR6, IGKV2OR2-7, IGKV2OR2-7D, TMC6, GCK, TRIM9

Transcription factor: IRX3 (iroquois homeobox 3)
